Organism: Caenorhabditis elegans
Source: WormEnrichr library GO Biological Process AutoRIF Predicted zscore
Set type: genes predicted for the term from their co-expression with genes already linked to it

Genes (200):
pup-2, puf-11, wht-8, ZC434.8, spe-41, ani-2, Y66A7A.4, sqv-5, rod-1, gla-3, hrpk-2, C27F2.7, K11H3.2, W03B1.9, inx-14, W05F2.6, nos-1, Y57A10A.31, bath-30, him-6, Y59A8B.21, rga-3, rpn-6.2, rpn-1, xpf-1,
D1044.6, duo-1, ect-2, tat-3, elli-1, snpc-1.2, daz-1, rtel-1, F07H5.10, Y65A5A.2, K05C4.4, rpn-5, spe-44, ufd-3, F15D3.4, R10F2.6, C06A1.4, samp-1, ZK616.5, npp-9, R06C7.2, hcp-4, xpc-1, hpo-40, msh-6,
npp-14, ntl-2.2, rrf-3, puf-6, wee-1.3, clp-3, ubxn-6, asps-1, R07B7.2, Y57A10A.1, memi-1, ima-2, cas-2, F45F2.10, him-3, zipt-7.1, ZC317.7, Y66D12A.3, klc-1, ZK973.8, dgtr-1, puf-5, scc-1, clk-2, ima-1,
C30G12.6, puf-8, parp-1, wago-4, C44B9.2, Y37H2A.18, hrde-1, prg-1, tbc-2, cgh-1, wdr-5.3, uba-1, B0457.3, F55A11.7, zif-1, snf-10, rpt-1, M116.5, mina-1, F44E7.4, Y24D9B.1, nmy-2, cpg-4, gei-14, zim-3,
gld-3, F56C9.6, immt-2, spe-5, wrn-1, hcp-1, cbd-1, csr-1, F26F2.7, cul-3, C16A11.3, K11H3.8, F25F2.1, Y66D12A.19, pold-1, klp-19, cyp-31A3, C16C8.12, T13F2.6, herd-1, dna-2, T11G6.5, cpb-1, C50E3.5, mip-1,
C14B1.7, nefr-1, memi-3, smc-6, glh-2, clp-6, hcp-2, dnj-28, zyg-9, T12C9.7, ints-2, mex-5, rnp-8, pgap-1, F35G12.5, cpb-3, H04D03.2, spe-6, memi-2, C27D9.1, heri-1, polq-1, T26A5.2, pid-5, nemp-1,
sdha-2, Y48G1C.5, glp-1, rpn-2, T23H2.3, F26H11.4, syp-5, wago-1, W06B4.1, mex-1, K07A12.5, H05L14.2, B0238.9, mask-1, Y43E12A.3, mip-2, F54E12.2, ced-3, sun-1, T07C4.3, rad-54.L, xnd-1, lotr-1, puf-3, cpg-1,
cdc-48.1, obr-4, M01F1.8, Y54G2A.73, zwl-1, C09H10.9, mre-11, cye-1, sep-1, plk-2, R119.1, oops-1, K12D12.5, C56A3.8, deps-1, mut-7, rmh-1, pph-7, R05D3.3, K11H3.4, egg-3, F23C8.8, tdpt-1, htp-3, rcor-1

Gene list: spermatogenesis (GO:0007283)
